Disease: hypervalinemia and hyperleucine-isoleucinemia
Species: Drosophila melanogaster
Database: Alliance of Genome Resources disease annotations
Description: An amino acid metabolic characterized by highly elevated plasma valine and leucine concentrations that has material basis in compound heterozygous mutation in the BCAT2 gene on chromosome 19q13.
Identifier: DOID:0060950
Synonyms: BCAT2-RELATED CONDITION; branched-chain aminotransferase 2 deficiency; BRANCHED-CHAIN AMINOTRANSFERASE DEFICIENCY; HVLI
Parent terms: is a autosomal recessive disease; is a Valinemia
Evidence codes: IEA electronic annotation

Associated genes (1):
- Bcat (Branched chain amino acid transaminase): implicated via orthology, IEA based on BCAT2 (Hsa)
